Organism: Homo sapiens
Source: Enrichr library Azimuth 2023
Set type: marker genes of a cell type
Resource: https://azimuth.hubmapconsortium.org/

Genes (9):
RP11-184E9.1, IGF1, FCGR2B, AC011288.2, MEOX2, TFPI2, LIN28B, HSD17B2, IDO2

Gene set: Fetal Development-L2-Placenta-Vascular Endothelial Cells
